Organism: Homo sapiens
Source: Gene Ontology annotations
Aspect: biological process
Evidence codes: ISS sequence or structural similarity

Genes annotated directly (1):
- FGFR2 (fibroblast growth factor receptor 2): involved in, ISS

GO term: fibroblast growth factor receptor signaling pathway involved in positive regulation of cell proliferation in bone marrow
The series of molecular signals generated as a consequence of a fibroblast growth factor receptor binding to one of its physiological ligands, which activates or increases the frequency, rate or extent of cell proliferation in the bone marrow.
Identifier: GO:0035604
Synonyms: FGF receptor signaling pathway involved in positive regulation of cell proliferation in bone marrow; FGFR signaling pathway involved in positive regulation of cell proliferation in bone marrow; fibroblast growth factor receptor signalling pathway involved in positive regulation of cell proliferation in bone marrow
Parent terms: is a fibroblast growth factor receptor signaling pathway; part of positive regulation of cell proliferation in bone marrow
